Organism: Mus musculus
Source: miEAA, GO Annotations indirect mature

microRNAs (21):
- mmu-let-7b-5p
- mmu-miR-103-3p
- mmu-miR-128-3p
- mmu-miR-137-3p
- mmu-miR-149-5p
- mmu-miR-15a-5p
- mmu-miR-17-5p
- mmu-miR-181a-5p
- mmu-miR-223-3p
- mmu-miR-24-3p
- mmu-miR-26a-5p
- mmu-miR-301b-3p
- mmu-miR-30e-5p
- mmu-miR-324-3p
- mmu-miR-340-5p
- mmu-miR-34b-5p
- mmu-miR-541-5p
- mmu-miR-692
- mmu-miR-702-3p
- mmu-miR-758-3p
- mmu-miR-9-5p

microRNA set: Schwann cell development (GO:0014044)
